Organism: Gallus gallus
Source: miRDB v6.0
Method: targets predicted by MirTarget, scored from 50 to 100; a score above 80 is most likely real

Predicted targets, score 80 to 90 (35):
- ANKRD40 (ankyrin repeat domain 40)
- ARRDC4 (arrestin domain containing 4)
- ASZ1 (ankyrin repeat, SAM and basic leucine zipper domain containing 1)
- BMP7 (bone morphogenetic protein 7)
- BPNT1 (3'(2'), 5'-bisphosphate nucleotidase 1)
- CCNE1 (cyclin E1)
- CD274 (CD274 molecule)
- CDX4 (caudal type homeobox 4)
- CHD1 (chromodomain helicase DNA binding protein 1Z)
- CUL4A (cullin 4A)
- DMXL1 (Dmx like 1)
- DUSP27 (dual specificity phosphatase 27 (putative))
- EDARADD (EDAR associated death domain)
- EMP2 (epithelial membrane protein 2)
- GCC2 (GRIP and coiled-coil domain containing 2)
- GCG (glucagon)
- GLB1 (galactosidase beta 1)
- HOPX (HOP homeobox)
- KNDC1 (kinase non-catalytic C-lobe domain containing 1)
- LOC107055197 (uncharacterized LOC107055197)
- LSP1P1 (lymphocyte-specific protein 1 pseudogene 1)
- MAD2L1 (mitotic arrest deficient 2 like 1)
- MYD88 (MYD88 innate immune signal transduction adaptor)
- NAB1 (NGFI-A binding protein 1)
- NABP1 (nucleic acid binding protein 1)
- OSMR (oncostatin M receptor)
- PAX2 (paired box 2)
- PRSS12 (serine protease 12)
- SDC2 (syndecan 2)
- SGK1 (serum/glucocorticoid regulated kinase 1)
- SNAP29 (synaptosome associated protein 29)
- SRGAP1 (SLIT-ROBO Rho GTPase activating protein 1)
- TAB1 (TGF-beta activated kinase 1 (MAP3K7) binding protein 1)
- TBXT (T-box transcription factor T)
- ZNF207 (zinc finger protein 207)

Predicted targets, score 90 to 100 (17):
ANO5, BCL6, BFSP2, CDK17, CELF6, FAM135A, GALC, ITPR2, NMRK1, NUDT12, PARP8, PDGFRA, PLPPR4, PRKAR2B, PTPN14, SIM1, TIPIN

Transcript models since retired from RefSeq, score 80 or more (20):
XM_004936566 XM_004938334 XM_004938336 XM_004949169 XM_004949170 XM_015275131 XM_015275227 XM_015276108 XM_015276109 XM_015279063 XM_015281309 XM_015283642 XM_015284802 XM_015286182 XM_015286183 XM_015286220 XM_015286509 XM_015292919 XM_015294578 XM_015299236

microRNA: gga-miR-6577-5p
